GO term: sister chromatid cohesion
Species: Rattus norvegicus
Database: Gene Ontology annotations
Description: The cell cycle process in which the sister chromatids of a replicated chromosome become tethered to each other.
Identifier: GO:0007062
Synonyms: cohesion-mediated DNA tethering
Parent terms: is a cell cycle process; is a chromosome organization
Child terms with annotated genes: mitotic sister chromatid cohesion (20); establishment of sister chromatid cohesion (2); maintenance of sister chromatid cohesion (4); meiotic sister chromatid cohesion (15); centromeric sister chromatid cohesion (11)
Aspect: biological process
Evidence codes: IBA biological aspect of ancestor; IEA electronic annotation; ISO sequence orthology; ISS sequence or structural similarity

Genes annotated directly (11):
- Fbxw7 (F-box and WD repeat domain containing 7): involved in, IEA; ISO
- Kif22 (kinesin family member 22): involved in, ISS; IEA; ISO
- Mcmbp (minichromosome maintenance complex binding protein): involved in, ISS; ISO
- Rad21 (RAD21 cohesin complex component): involved in, IEA
- Rad21l1 (RAD21 cohesin complex component like 1): involved in, IEA; IBA
- Rec8 (REC8 meiotic recombination protein): involved in, IEA
- Smc1a (structural maintenance of chromosomes 1A): involved in, IEA; IBA; ISO
- Smc1b (structural maintenance of chromosomes 1B): acts upstream of or within, ISO | involved in, IEA; IBA
- Stag1 (STAG1 cohesin complex component): involved in, IBA; IEA
- Stag2 (STAG2 cohesin complex component): involved in, IBA; IEA; ISO
- Stag3 (STAG3 cohesin complex component): involved in, IBA

Genes annotated directly: involved in, ISO (4):
- Ddx11 (DEAD/H-box helicase 11)
- Mre11 (MRE11 double strand break repair nuclease)
- Phb2 (prohibitin 2)
- Smc3 (structural maintenance of chromosomes 3)

Further genes annotated to more specific terms (30):
- Ppp2r1a (protein phosphatase 2 scaffold subunit A alpha)
- Bub1b (BUB1 mitotic checkpoint serine/threonine kinase B)
- Sgo2 (shugoshin 2)
- Meikin (meiotic kinetochore factor)
- Pds5b (PDS5 cohesin associated factor B)
- Cdk11bl1 (cyclin-dependent kinase 11B like 1)
- Sycp3 (synaptonemal complex protein 3)
- Bod1 (biorientation of chromosomes in cell division 1)
- Rad51c (RAD51 paralog C)
- Rb1 (RB transcriptional corepressor 1)
- Cdk11b (cyclin-dependent kinase 11B)
- Hormad1 (HORMA domain containing 1)
- Ppp2r1b (protein phosphatase 2 scaffold subunit A beta)
- Pogz (pogo transposable element derived with ZNF domain)
- Pds5a (PDS5 cohesin associated factor A)
- Mau2 (MAU2 sister chromatid cohesion factor)
- Cdca5 (cell division cycle associated 5)
- Nipbl (NIPBL, cohesin loading factor)
- Chtf8 (chromosome transmission fidelity factor 8)
- Naa50 (N(alpha)-acetyltransferase 50, NatE catalytic subunit)
- Hdac8 (histone deacetylase 8)
- Bub1 (BUB1 mitotic checkpoint serine/threonine kinase)
- Cdc20 (cell division cycle 20)
- Gtf2b (general transcription factor IIB)
- Hormad2 (HORMA domain containing 2)
- Pttg1 (PTTG1 regulator of sister chromatid separation, securin)
- Ppp2r5d (protein phosphatase 2, regulatory subunit B', delta)
- Sgo1 (shugoshin 1)
- Dscc1 (DNA replication and sister chromatid cohesion 1)
- Haspin (histone H3 associated protein kinase)
